Organism: Homo sapiens
Source: miEAA, NPInter mature

microRNAs (6):
- hsa-miR-105-3p
- hsa-miR-29a-3p
- hsa-miR-29b-1-5p
- hsa-miR-4326
- hsa-miR-629-3p
- hsa-miR-647

microRNA set: NEFH
